Gene list: hsa-miR-661
Species: Homo sapiens
Database: Harmonizome dataset TargetScan Predicted Conserved microRNA Targets
Description: microRNA 661. microRNAs (miRNAs) are short (20-24 nt) non-coding RNAs that are involved in post-transcriptional regulation of gene expression in multicellular organisms by affecting both the stability and translation of mRNAs. miRNAs are transcribed by RNA polymerase II as part of capped and polyadenylated primary transcripts (pri-miRNAs) that can be either protein-coding or non-coding. The primary transcript is cleaved by the Drosha ribonuclease III enzyme to produce an approximately 70-nt stem-loop precursor miRNA (pre-miRNA), which is further cleaved by the cytoplasmic Dicer ribonuclease to generate the mature miRNA and antisense miRNA star (miRNA*) products. The mature miRNA is incorporated into a RNA-induced silencing complex (RISC), which recognizes target mRNAs through imperfect base pairing with the miRNA and most commonly results in translational inhibition or destabilization of the target mRNA. The RefSeq represents the predicted microRNA stem-loop. [provided by RefSeq, Sep 2009] (NCBI Entrez Gene Database, 724031)
Link: http://www.targetscan.org/cgi-bin/targetscan/vert_70/targetscan.cgi?mirg=hsa-miR-661
Set type: microRNA
Association: target gene-microRNA associations predicted using conserved miRNA seed sequences
Measurement: association by computational motif search

Genes (314):
UPB1, ATOSB, PTPN3, STYX, NAA25, GALE, PAXBP1, PCK2, NHP2, GJC1, FUZ, KCTD15, DTX1, MAP3K3, SIM2, EPHB2, CHRM1, PRPF38A, ECE1, CALCOCO2, CNGB1, SMARCB1, OSBPL5, C22orf46P, FBXO41,
DRP2, SCD, UBE2Q1, ARIH2, BAGE2, TMOD1, CARD11, BAGE3, STX1B, PHC2, ZNF362, CACNG4, THRA, MARK2, TOB2, UBOX5, NCOA1, KLK3, NAGS, RASGRF1, TYRO3, TMEM95, FAT2, NEURL1B, GUCY2D,
NRGN, DUOX2, CORO2A, FSCN1, PPME1, PLEKHG6, GSPT1, ERI3, NFIB, PDAP1, IQCJ, RAB34, CCDC88B, IFFO1, PIK3AP1, TFAP2A, CALM3, SNX27, IRAK1, DIP2B, PHF19, ARID3B, TFE3, TMPRSS13, CABLES2,
PATL1, TET2, CCDC9B, TMEM248, FERMT1, VPS26B, TNRC6B, EPN2, VWA1, KLC2, HOXB13, CHMP4C, NGFR, CUX2, SEC16B, TMEM40, DNAJB12, ZDHHC21, SLC17A5, CNBP, CDC73, LRRC41, POLR2F, PIM1, IKZF4,
USP9X, ZNFX1, NUMA1, GAS7, TEX35, PCDH1, LAMTOR3, PLPP3, SH3PXD2B, KIF3C, DCAF8, SOWAHB, WWP2, RUSC2, VSX2, TAL1, KCNJ9, SOX15, PIP4K2B, DNAL4, SLC38A12, FOXD2, PPM1H, BRWD3, MFAP3L,
GPKOW, ANKS1A, RNF40, EVI5L, KLF12, VCPIP1, NUAK1, SMARCD1, PHF1, APBA2, RAB24, FAM53C, TSPAN9, GGA2, STPG3, PARVA, SPATS2L, TOM1L2, UQCC1, CLDN19, LRRC32, KPNA4, NLGN2, EPB41, SEMA3F,
ETV4, GNAI2, TRIM44, LINC03040, BOK, SLC25A38, ELK1, PITPNM2, ZNF827, CBX5, AGAP2, CD72, ZFTA, KDR, EPHA10, TRMT1L, NAGA, CNN1, MSRB3, GATA2, HSPBP1, MED19, ATXN7L2, TMED3, IGF2BP2,
MNT, OTUB1, LRRC4, BCAM, ASIC4, FKBP8, BTBD18, FAM78A, CNIH2, MDGA1, IGF2BP3, SEC62, ARL4D, UBTF, ZC3H7B, NOL4L, FBXL20, TMEM35A, NOX4, RAD1, GPR3, UBE2W, SYNPO, NWD1, IGSF1,
WWC1, FOSL2, MMP16, TNS1, DUS1L, TTC28, ITGAM, SEMA4G, CBL, CADM3, ULK2, FZD8, ZER1, MAPK4, OSBPL7, SYNGR1, TMEM184B, PTPA, RAPGEFL1, ADCY5, PPP2R1A, RIMS4, RAB5B, JMJD7, PPM1F,
ZBTB18, CDK6, HAP1, AAK1, LOC100130705, FOXK1, UBAP1, OTUD5, CSNK1G1, SNX21, GRIN1, EBF4, EFNB3, SP7, ANKRD52, ATXN7L3, LPCAT2, INPP5K, C16orf54, ZNF862, RIMS1, SORT1, ERGIC1, KIAA1549L, TEAD1,
STK35, CLIP2, TMUB1, THSD4, ELAVL3, IP6K1, DMBX1, ADCY1, TMEM63C, FHIP2B, UBASH3B, UNC13A, GLDN, E2F2, LRCH4, ARFIP2, NKPD1, MARK4, ERP44, DIRAS1, MED29, ASPNAT, ATOH8, ITGA10, ALPK3,
ENTREP2, MLEC, CCDC97, MOCS1, NALF2, ZKSCAN8, CLYBL, IRAG1, SEC14L5, BMF, EFHD2, TTYH3, TIMP3, KLF13, PACSIN1, RAB22A, LIF, BAZ2A, FMNL3, ERBB4, FMN1, PPARGC1A, CPLX2, BACE1, ICMT,
LIN28A, C1orf21, ANTXR1, NTN1, SH3PXD2A, ZNF704, AQP2, FOXP4, HIC2, NECTIN1, TRAF3, TSHZ2, SGPL1, SLC6A6
